Adipocytokine signaling pathway
Danio rerio, FishEnrichr library KEGG 2019

Set type: genes taking part in a curated pathway

Genes (86):
- acacb (acetyl-CoA carboxylase beta)
- acsbg1 (acyl-CoA synthetase bubblegum family member 1)
- acsbg2 (acyl-CoA synthetase bubblegum family member 2)
- acsl1a (acyl-CoA synthetase long chain family member 1a)
- acsl1b (acyl-CoA synthetase long chain family member 1b)
- acsl3a (acyl-CoA synthetase long chain family member 3a)
- acsl3b (acyl-CoA synthetase long chain family member 3b)
- acsl4a (acyl-CoA synthetase long chain family member 4a)
- acsl4b (acyl-CoA synthetase long chain family member 4b)
- acsl5 (acyl-CoA synthetase long chain family member 5)
- acsl6 (acyl-CoA synthetase long chain family member 6)
- adipoqa (adiponectin, C1Q and collagen domain containing, a)
- adipoqb (adiponectin, C1Q and collagen domain containing, b)
- adipor1a (adiponectin receptor 1a)
- adipor1b (adiponectin receptor 1b)
- adipor2 (adiponectin receptor 2)
- agrp (agouti related neuropeptide)
- akt1 (AKT serine/threonine kinase 1)
- akt2 (AKT serine/threonine kinase 2)
- akt2l (v-akt murine thymoma viral oncogene homolog 2, like)
- akt3a (AKT serine/threonine kinase 3a)
- akt3b (AKT serine/threonine kinase 3b)
- camkk1b (calcium/calmodulin dependent protein kinase kinase 1b)
- cd36 (CD36 molecule (CD36 blood group))
- chuk (component of inhibitor of nuclear factor kappa B kinase complex)
- cpt1aa (carnitine palmitoyltransferase 1Aa (liver))
- cpt1ab (carnitine palmitoyltransferase 1Ab (liver))
- g6pc1a.1 (glucose-6-phosphatase catalytic subunit 1a, tandem duplicate 1)
- g6pc1a.2 (glucose-6-phosphatase catalytic subunit 1a, tandem duplicate 2)
- g6pc1b (glucose-6-phosphatase catalytic subunit 1b)
- g6pc3 (glucose-6-phosphatase catalytic subunit 3)
- ikbkb (inhibitor of nuclear factor kappa B kinase subunit beta)
- ikbkg (inhibitor of nuclear factor kappa B kinase regulatory subunit gamma)
- irs1 (insulin receptor substrate 1)
- irs2a (insulin receptor substrate 2a)
- irs2b (insulin receptor substrate 2b)
- irs4a (insulin receptor substrate 4a)
- jak2a (Janus kinase 2a)
- jak2b (Janus kinase 2b)
- lepa (leptin a)
- lepb (leptin b)
- lepr (leptin receptor)
- mapk10 (mitogen-activated protein kinase 10)
- mapk8a (mitogen-activated protein kinase 8a)
- mapk8b (mitogen-activated protein kinase 8b)
- mapk9 (mitogen-activated protein kinase 9)
- mtor (mechanistic target of rapamycin kinase)
- nfkb1 (nuclear factor of kappa light polypeptide gene enhancer in B-cells 1)
- nfkbiaa (nuclear factor of kappa light polypeptide gene enhancer in B-cells inhibitor, alpha a)
- nfkbiab (nuclear factor of kappa light polypeptide gene enhancer in B-cells inhibitor, alpha b)
- nfkbie (nuclear factor of kappa light polypeptide gene enhancer in B-cells inhibitor, epsilon)
- npy (neuropeptide Y)
- pck1 (phosphoenolpyruvate carboxykinase 1 (soluble))
- pck2 (phosphoenolpyruvate carboxykinase 2 (mitochondrial))
- pomca (proopiomelanocortin a)
- pparab (peroxisome proliferator-activated receptor alpha b)
- ppargc1a (peroxisome proliferator-activated receptor gamma, coactivator 1 alpha)
- prkaa1 (protein kinase, AMP-activated, alpha 1 catalytic subunit)
- prkaa2 (protein kinase, AMP-activated, alpha 2 catalytic subunit)
- prkab1a (protein kinase, AMP-activated, beta 1 non-catalytic subunit, a)
- prkab1b (protein kinase, AMP-activated, beta 1 non-catalytic subunit, b)
- prkab2 (protein kinase, AMP-activated, beta 2 non-catalytic subunit)
- prkag1 (protein kinase, AMP-activated, gamma 1 non-catalytic subunit)
- prkag2a (protein kinase, AMP-activated, gamma 2 non-catalytic subunit a)
- prkag2b (protein kinase, AMP-activated, gamma 2 non-catalytic subunit b)
- prkag3a (protein kinase, AMP-activated, gamma 3a non-catalytic subunit)
- prkag3b (protein kinase, AMP-activated, gamma 3b non-catalytic subunit)
- prkcq (protein kinase C, theta)
- ptpn11a (protein tyrosine phosphatase non-receptor type 11a)
- ptpn11b (protein tyrosine phosphatase non-receptor type 11b)
- rela (RELA proto-oncogene, NF-kB subunit a)
- rxraa (retinoid X receptor, alpha a)
- rxrba (retinoid x receptor, beta a)
- rxrga (retinoid x receptor, gamma a)
- rxrgb (retinoid X receptor, gamma b)
- slc2a1a (solute carrier family 2 member 1a)
- slc2a1b (solute carrier family 2 member 1b)
- socs3b (suppressor of cytokine signaling 3b)
- stat3 (signal transducer and activator of transcription 3 (acute-phase response factor))
- stk11 (serine/threonine kinase 11)
- tnfa (tumor necrosis factor a (TNF superfamily, member 2))
- tnfrsf1a (tumor necrosis factor receptor superfamily, member 1a)
- tnfrsf1b (tumor necrosis factor receptor superfamily, member 1B)
- tradd (tnfrsf1a-associated via death domain)
- traf2a (Tnf receptor-associated factor 2a)
- traf2b (Tnf receptor-associated factor 2b)
